Organism: Canis lupus familiaris
Source: Gene Ontology annotations
Aspect: biological process
Evidence codes: IBA biological aspect of ancestor; IEA electronic annotation

Genes annotated directly: involved in, IBA; IEA (4):
- PCLAF (PCNA clamp associated factor)
- PCNA (proliferating cell nuclear antigen)
- POLI (DNA polymerase iota)
- SPRTN (SprT-like N-terminal domain)

Genes annotated directly: involved in, IEA (10):
REV1, VCP, PRIMPOL, REV3L, DTL, POLK, MAD2L2, FAAP20, POLH, POLN

Further genes annotated to more specific terms (5):
- POLE2 (DNA polymerase epsilon 2, accessory subunit)
- POLDIP2 (DNA polymerase delta interacting protein 2)
- POLD3 (DNA polymerase delta 3, accessory subunit)
- A0A8I3PW20
- POLQ (DNA polymerase theta)

GO term: translesion synthesis
The replication of damaged DNA by synthesis across a lesion in the template strand; a specialized DNA polymerase or replication complex inserts a defined nucleotide across from the lesion which allows DNA synthesis to continue beyond the lesion. This process can be mutagenic depending on the damaged nucleotide and the inserted nucleotide.
Identifier: GO:0019985
Synonyms: bypass DNA synthesis
Parent terms: is a DNA damage tolerance; is a DNA synthesis involved in DNA replication
Child terms with annotated genes: error-prone translesion synthesis (9); error-free translesion synthesis (3)
